# cytoplasmic microtubule organization

Organism: Xenopus tropicalis
Source: Gene Ontology annotations
Aspect: biological process
Evidence codes: IBA biological aspect of ancestor; IEA electronic annotation

A process that is carried out at the cellular level which results in the assembly, arrangement of constituent parts, or disassembly of structures formed of microtubules and associated proteins in the cytoplasm of a cell.

Genes annotated directly (1):
- tubg1 (tubulin gamma 1): acts upstream of or within, IEA

Genes annotated directly: acts upstream of or within, IEA | involved in, IBA (4):
- hook2 (hook microtubule-tethering protein 2)
- cep126 (centrosomal protein 126)
- hook1 (hook microtubule-tethering protein 1)
- hook3 (hook microtubule-tethering protein 3)

Genes annotated directly: involved in, IBA (22):
- cript (CXXC repeat containing interactor of PDZ3 domain)
- clip1 (CAP-Gly domain containing linker protein 1)
- wdr73 (WD repeat domain 73)
- ccdc88b (coiled-coil domain containing 88B)
- tbcb (tubulin folding cofactor B)
- clip3 (CAP-Gly domain containing linker protein 3)
- ccdc13 (coiled-coil domain containing 13)
- camsap3 (calmodulin regulated spectrin associated protein family member 3)
- tubgcp6 (tubulin gamma complex component 6)
- slain1 (SLAIN motif family member 1)
- camsap2 (calmodulin regulated spectrin associated protein family member 2)
- ccdc88c (coiled-coil domain containing 88C)
- tubgcp5 (tubulin gamma complex component 5)
- tubgcp2 (tubulin gamma complex component 2)
- tubgcp4 (tubulin gamma complex component 4)
- camsap1 (calmodulin regulated spectrin associated protein 1)
- ccdc88a (coiled-coil domain containing 88A)
- tubgcp3 (tubulin gamma complex component 3)
- map10 (microtubule associated protein 10)
- clip2 (CAP-Gly domain containing linker protein 2)
- slain2 (SLAIN motif family member 2)
- clip4 (CAP-Gly domain containing linker protein family member 4)

Further genes annotated to more specific terms (3):
tacc3, tacc2, tacc1

Identifier: GO:0031122
Synonyms: cytoplasmic microtubule organisation
Parent terms: is a microtubule cytoskeleton organization; is a supramolecular fiber organization
Child terms with annotated genes: astral microtubule organization (3)
